PAK1 (p21 (RAC1) activated kinase 1)
Homo sapiens, KEA3, GTEx.coexp library

Content: genes co-expressed with the kinase across GTEx samples

Co-expressed genes (300):
ARHGDIG, SYT1, FAM217B, ADCY1, CA10, SH3GL2, SYT13, KIF3C, FAM171A2, NELL1, NAP1L2, FAIM2, VSNL1, OLFM3, STX1B, PCNX2, ACSL6, KCNAB2, KCNH1, PTPRR, TCEAL6, KRT222, CBLN2, SYN1, AAK1,
TTC9B, RNF175, PRKAR1B, KCNC2, LRRC4, KCNIP4, ATP2B2, GABRG2, PAK5, GPRASP3, MOAP1, CLSTN1, AGAP2, ATP6V1A, B4GALT6, UNC5A, GABRA1, GDAP1L1, FBXO41, KCNS1, LINC01476, NELL2, GPR61, RELL2, HCN1,
GRIN1, SIDT1, NPM2, VAMP2, KCNA2, GPR162, LHFPL4, ELAVL2, TMEM132D, DNAJC5, PTPN4, PRRT3, HPRT1, CDH22, CSMD1, ANKRD34C-AS1, TMEM151B, ZNF365, STXBP1, RPH3A, SNCA, GRIN2A, KCNV1, HTR5A, SMIM43,
SULT4A1, CACNG2, IQSEC2, NAPB, RTN3, OR14I1, CDH18, NOL4, NOS1AP, DAGLA, CYFIP2, MIR124-2HG, PTPRD-DT, SYNGR3, INA, FAM234B, PDXP, RIMS1, CDK5R1, RAB15, STMN2, ATP6V1G2, FAM81A, CDH10, DOCK3,
CNKSR2, ENC1, TAFA2, RUNDC3A, TMEM183A, CAMK1D, NLK, RIMS3, YPEL4, MAP1A, TMEM59L, FAM120A2P, DLGAP1, CAMK2A, LINC01234, VSTM2A-OT1, SEPTIN3, MYO5A, RNFT2, MAP7D2, KLC1, MGAT5B, HPCAL4, BRINP1, BRSK1,
GDPD1, GNG3, ATXN7L3, UNC13A, PTK2B, LINC01007, DBNDD1, IPCEF1, SEMA4F, CPNE9, COL26A1, MAGEE1, ZNF804A, CNTNAP1, AMPH, CAMKK1, ADD2, R3HDM1, SNAP25, BEND6, IQSEC3, CAMTA2, SSTR4, AP3B2, ATP6V0A1,
GRIA4, CLVS1, INPP4A, PABPC1L2B, STXBP5L, CDK5, CCK, SCAMP5, CREG2, MAPK8IP2, LIMK1, MAPK9, KIAA0319, ELAVL4, FAM241B, SLC17A7, CELF4, APBA2, SNAP91, CALM1, PGBD5, RAB6B, MAPT, FSTL4, ABCG4,
SYN2, ERC2, PNMA3, LINC01963, SLC4A10, NMNAT2, PRKCZ, CACNA1B, HTR5A-AS1, AMER3, TRIM37, RIMKLA, PHF24, TBR1, RGS4, SCN2B, CABP1, RASGRF1, C11orf87, ATP6V1B2, DIRAS2, FSD1, LINC02389, SYP, KIAA1549L,
CALM3, TMEM132E-DT, HTR3B, SYNJ1, DPF1, MYT1L, SLC12A5, NECAP1, LINGO1, CHRNB2, MLLT11, LASP1NB, GABBR2, BSN, YWHAH, PABPC1L2A, KCNJ9, LYSMD2, TAFA1, GPRIN1, PACSIN1, PTPRT, DLGAP1-AS4, RASGEF1A, OTUB1,
CEND1, ATP6V1C1, PDZD4, LINC00507, ARHGAP44, MIR600HG, CCDC184, KIAA0513, NDRG3, AGBL4, GSK3A, RTN1, REPS2, KIF5A, B4GALNT1, GAP43, RALYL, OLFM1, RAB3A, MCHR2, CLEC2L, SYNGR1, SLF1, PI4KA, LY86-AS1,
NDST3, SVOP, CHN1, TMEM121B, MAP2K4, SV2B, RGS7, STX1A, EIF4E1B, SLC6A17, OPCML, MYPOP, SGTB, SNCB, PANX2, SV2A, HECW1, ARK2C, CALHM1, BHLHA9, CTXN2, DGCR5, IQSEC1, FAM131B, RTN4R,
SYT3, KCNQ2, ATP2B3, BASP1, NSF, C1QL3, LRFN2, MAGEE2, TAGLN3, DNM1, ATCAY, SLC6A7, GABRB2, FRMPD4, TMEM169, HAPLN4, ACTL6B, SCN8A, FAM163B, GRIA2, KIF3A, RAB39B, IGSF21, TESPA1, DOC2A
